Cell type: Plasmacytoid dendritic cell(pDC), Lung, Non-small Cell Lung Cancer
Species: Homo sapiens
Database: CellMarker 2.0
Cell Ontology: CL:0000784
Papers: Intratumoral plasma cells predict outcomes to PD-L1 blockade in non-small cell lung cancer. Cancer cell 2022 (PMID 35216676)
Tissue: Lung
Condition: Non-small Cell Lung Cancer

Marker genes (2):
- GZMB (granzyme B): experiment (PMID 35216676)
- LILRA4 (leukocyte immunoglobulin like receptor A4): experiment (PMID 35216676)
